Relations of Homo sapiens SHQ1 in curated interaction databases, through Pathway Commons

SHQ1 interacts with AKT1 (BioGRID) [PMID 34941261]; APP (BIND); ATF2 (BIND) [PMID 15546613]; CCL18 (BioGRID) [PMID 33961781]; CEBPA (BIND) [PMID 15588942]; CEBPD (BIND) [PMID 15588942]; CEBPE (BIND) [PMID 15588942]; CREBBP (BIND) [PMID 15619633]; CUL3 (BioGRID) [PMID 35563538]; DDX21 (BioGRID) [PMID 33961781]; DGCR8 (IntAct/BioGRID) [PMID 28514442, 33961781]; DKC1 (IntAct/BioGRID) [PMID 22085966, 25553844, 26186194, 28514442, 29178645, 33961781]; DNMT1 (BIND) [PMID 15688037]; DNMT3A (BIND) [PMID 15688037]; DNMT3B (BIND) [PMID 15688037]; E2F1 (BIND) [PMID 10766737, 11799067]; E2F2 (BIND) [PMID 10766737]; E2F3 (BIND) [PMID 10766737]; E2F4 (BIND) [PMID 10766737, 11799067, 15525513, 15782160]; ELAVL1 (BioGRID) [PMID 19322201]; ELP3 (BIND) [PMID 15616580]; EXOSC4 (IntAct/BioGRID) [PMID 26496610]; GAR1 (IntAct/BioGRID) [PMID 26186194, 28514442, 33961781]; GMCL1 (IntAct/BioGRID) [PMID 25416956, 32296183]; GMCL2 (IntAct/BioGRID) [PMID 25416956].
SHQ1 interacts with GPR156 (IntAct/BioGRID) [PMID 28514442, 33961781]; H3-4 (BIND) [PMID 15619633, 16025112]; H4C1 (BIND) [PMID 15688037]; H4C11 (BIND) [PMID 15688037]; H4C12 (BIND) [PMID 15688037]; H4C13 (BIND) [PMID 15688037]; H4C14 (BIND) [PMID 15688037]; H4C15 (BIND) [PMID 15688037]; H4C16 (BIND) [PMID 15688037]; H4C2 (BIND) [PMID 15688037]; H4C3 (BIND) [PMID 15688037]; H4C4 (BIND) [PMID 15688037]; H4C5 (BIND) [PMID 15688037]; H4C6 (BIND) [PMID 15688037]; H4C8 (BIND) [PMID 15688037]; H4C9 (BIND) [PMID 15688037]; HDAC1 (BIND) [PMID 15619633, 15688037]; HDAC2 (BIND) [PMID 15619633]; HDAC3 (BIND) [PMID 15619633]; HDAC4 (BIND) [PMID 15619633]; HDAC5 (BIND) [PMID 15619633]; HES1 (BIND) [PMID 15546612]; JUN (BIND) [PMID 15546613]; KAT2B (BIND) [PMID 15616580]; KNOP1 (IntAct/BioGRID) [PMID 28514442, 33961781].
SHQ1 interacts with KRT25 (BIND) [PMID 15546612]; MECP2 (BIND) [PMID 14633992]; MYC (BioGRID) [PMID 35013218]; NAF1 (IntAct/BioGRID) [PMID 21931644, 26496610]; NOP10 (BioGRID) [PMID 33961781]; PIAS2 (BIND) [PMID 15580267]; PLCD3 (BioGRID) [PMID 33961781]; POLR2A (BIND) [PMID 15546612]; PRKN (BioGRID) [PMID 35256949]; RABEP2 (BioGRID) [PMID 33961781]; RBL2 (BIND) [PMID 15525513]; RBPJ (BIND) [PMID 15546612]; REST (BIND) [PMID 15035981]; RUVBL1 (IntAct/BioGRID) [PMID 28514442, 28561026, 33961781]; RUVBL2 (BioGRID) [PMID 28561026, 33961781, 35271311]; SMARCA4 (BIND) [PMID 15035981, 15616580]; SMARCA5 (BIND) [PMID 15616580]; SMARCC2 (BIND) [PMID 15035981]; SP1 (BIND) [PMID 15619633]; SP3 (BIND) [PMID 15619633]; SUPT16H (BIND) [PMID 15546612]; WDR48 (IntAct/BioGRID) [PMID 19615732]; XPO1 (BioGRID) [PMID 26673895]; ZNHIT2 (BioGRID) [PMID 28561026].